non-membrane spanning protein tyrosine kinase activity
Homo sapiens, Harmonizome dataset GO Molecular Function Annotations

Catalysis of the reaction: ATP + a non-membrane spanning protein L-tyrosine = ADP + a non-membrane spanning protein L-tyrosine phosphate. (Gene Ontology, GO_0004715)

Link: http://amigo.geneontology.org/amigo/term/GO:0004715
Set type: molecular function
Association: gene-molecular function associations from curated gene annotations
Measurement: association by literature curation

Genes (46):
ABL1, ABL2, BAZ1B, BLK, BMX, BTK, CLK1, CSK, DYRK1A, EIF2AK2, FER, FES, FGR, FRK, FYN, HCK, ITK, JAK1, JAK2, JAK3, LCK, LYN, MATK, MELK, PEAK1,
PKDCC, PRAG1, PRKCD, PTK2, PTK2B, PTK6, RIPK2, SRC, SRMS, STK16, STYK1, SYK, TEC, TNK1, TNK2, TXK, TYK2, WEE1, WEE2, YES1, ZAP70
